Organism: Caenorhabditis elegans
Source: Gene Ontology annotations
Aspect: biological process
Evidence codes: IMP mutant phenotype

Genes annotated directly (1):
- ced-7 (ABC transporter ced-7;ABC transporter domain-containing protein): involved in, IMP (has input phosphatidyl-L-serine; positively regulates engulfment of apoptotic cell) PMID:22727702

GO term: phospholipid efflux
The directed movement of a phospholipid out of a cell or organelle.
Identifier: GO:0033700
Synonyms: phospholipid export
Parent terms: is a phospholipid transport
